MAGEA3
Homo sapiens, Harmonizome dataset Pathway Commons Protein-Protein Interactions

melanoma antigen family A3. This gene is a member of the MAGEA gene family. The members of this family encode proteins with 50 to 80% sequence identity to each other. The promoters and first exons of the MAGEA genes show considerable variability, suggesting that the existence of this gene family enables the same function to be expressed under different transcriptional controls. The MAGEA genes are clustered at chromosomal location Xq28. They have been implicated in some hereditary disorders, such as dyskeratosis congenita. [provided by RefSeq, Jul 2008] (NCBI Entrez Gene Database, 4102)

Link: http://www.ncbi.nlm.nih.gov/gene/4102
Set type: interacting protein
Association: protein-protein associations from low-throughput or high-throughput protein-protein interaction data
Measurement: association by data aggregation

Genes (6):
- DNM1L (dynamin 1L)
- HLA-DRB1 (major histocompatibility complex, class II, DR beta 1)
- HTT (huntingtin)
- SUMO2 (small ubiquitin like modifier 2)
- TRIM28 (tripartite motif containing 28)
- UBC (ubiquitin C)
